# small GTPase mediated signal transduction (GO:0007264)

Organism: Danio rerio
Source: FishEnrichr library GO Biological Process GeneRIF
Set type: genes linked to the term through PubMed papers that mention both

Genes (11):
- cc2d2a (coiled-coil and C2 domain containing 2A)
- ehd1b (EH domain containing 1b)
- ehd3 (EH domain containing 3)
- git2a (GIT ArfGAP 2a)
- gnb1a (G protein subunit beta 1a)
- kras (KRas proto-oncogene, GTPase)
- rab8a (RAB8A, member RAS oncogene family)
- rap1aa (RAP1A, member of RAS oncogene family a)
- rhoaa (ras homolog gene family, member Aa)
- tie1 (tyrosine kinase with immunoglobulin-like and EGF-like domains 1)
- tlr7 (toll-like receptor 7)
